# PMC9545041-PCMR-35-517-s005.xlsx-WGCNA modules-Up Turquoise

Organism: Homo sapiens
Source: Enrichr library Rummagene signatures
Set type: gene sets mined from supplementary tables of open-access papers
Resource: https://rummagene.com/

Labelled up (603):
AARS2, ABCA5, ABCB5, ABCC5, ABCD1, ABHD10, ABHD6, ABL2, ACACB, ACO2, ACSL1, ACSL3, ACYP1, ADAM11, ADAM23, ADCY1, AEN, AFF3, AHCYL1, ALDH1A1, ALDH1B1, ALDH4A1, AMDHD2, ANAPC5, ANKRD28,
ANKRD39, ANKRD44, ANKRD6, ANKRD9, ANXA5, AP1S2, AP1S3, AP3D1, AP3M2, APOLD1, ARHGEF7, ARIH1, ARL8B, ARRB1, ARSG, ARV1, ASAH1, ATM, ATP10A, ATP11A, ATP1A1, ATP6V0A1, ATP6V0D2, ATP6V1A, ATP6V1B2,
ATP6V1E1, ATP6V1H, ATP7A, ATP7B, ATPAF1, BACE2, BAIAP2, BAMBI, BBS4, BBS5, BCAN, BCL2A1, BCL2L13, BDH1, BEST1, BHLHE41, BIRC7, BLTP3A, BMPR2, BNC2, BPHL, BTBD1, BTN2A1, BTN2A2, BTN2A3P,
C8orf44-SGK3, CA14, CA8, CAB39L, CABLES1, CAPN3, CARMIL1, CAT, CC2D1B, CCDC78, CDC16, CDK2, CDK5R1, CDS2, CEACAM1, CEACAM5, CEACAM6, CEACAM7, CELF2, CHCHD3, CHCHD6, CHKA, CIAO2A, CIPC, CIT,
CITED1, CLCN3, CLCN5, CLCN7, CLDN12, CLPX, CNDP2, COPS8, CORO1C, CPEB1, CPEB2, CPN1, CPOX, CPT2, CRACD, CREBL2, CROCC, CRTAP, CRTC3, CTNNB1, CTNS, CTTN, CYGB, CYP27A1, CYP4V2,
CYP51A1, CYTH3, DAAM2, DAB2, DAPK1, DCT, DEPDC5, DERA, DIP2B, DIP2C, DIPK1A, DIPK1B, DIPK1C, DLL3, DNAJC11, DNMT3A, DOCK7, DSTYK, DTNB, DTNBP1, DTWD2, DUSP10, DUSP3, DVL2, DYNC1I1,
EDNRB, EEIG2, ELF1, ENTHD1, ENTPD6, EPB41, EPM2A, EPS15, ETV5, FAH, FAM161A, FAM167B, FAM174B, FAM234B, FAM53B, FAM81A, FARP1, FARP2, FASN, FBXO7, FGD1, FGD4, FIG4, FLYWCH1, FMN1,
FN3K, FNIP2, FOXRED2, FRMD4B, FYCO1, G3BP2, GAB2, GAB4, GALNT3, GANC, GAPDHS, GAS2L3, GDPD5, GGA2, GJA3, GLMP, GM2A, GMPR, GNPDA1, GNPTAB, GPAT4, GPM6B, GPNMB, GPR137B, GPR143,
GPR161, GPR19, GPRC5B, GRAMD4, GREB1, GRK3, GRSF1, GSTO1, GYPC, GZF1, HACD3, HADH, HADHB, HAGHL, HDAC4, HEATR5A, HEATR5B, HEBP1, HELZ, HERC1, HES6, HEXA, HHAT, HIBCH, HMG20A,
HPS3, HPS4, HRK, HS1BP3, HSF4, HSPA12A, ICMT, IDH1, IDH3A, IFT81, IGF1R, IGSF11, IGSF8, IL12RB2, IL17D, IL6R, ILKAP, INPP4B, IREB2, IRF4, ITPKB, IVNS1ABP, KANK1, KAT2B, KCNAB2,
KCNH1, KCNN2, KCTD7, KIF3C, KLF15, KREMEN2, LAMA1, LDLRAD3, LGALS3, LGI3, LNPK, LNX2, LONP2, LONRF1, LONRF3, LRMDA, LYST, LZTS1, MAD2L1BP, MAFF, MAN2A2, MAP3K11, MAP3K3, MAP6D1, MBOAT1,
MBP, MCC, MCOLN3, MED15, MED9, MESD, MET, METTL9, MFAP3L, MGST3, MICAL1, MINDY3, MITF, MLANA, MLPH, MLXIP, MMP17, MMP8, MOAP1, MOCS1, MREG, MRPL44, MRPL46, MRS2, MSI2,
MTFMT, MTMR10, MXI1, MYCBP2, MYLIP, MYO10, MYO1D, MYO5A, MYO9B, NAB2, NADK, NAGLU, NANOS1, NAPG, NARS2, NAV2, NDUFA10, NDUFA6, NDUFB5, NEU1, NEU3, NFYC, NHLRC3, NHSL1, NIT2,
NOAZFP, NPAT, NPHP4, NPLOC4, NR4A3, NRG3, NT5DC3, NUP50, OCA2, OSBPL1A, OSBPL9, OSTM1, OTUD7B, OTX1, P2RX4, P2RX7, PACSIN2, PAG1, PANK4, PARD6G, PARL, PARVB, PAX3, PCMT1, PDCD7,
PDE3B, PDE8A, PDXDC1, PDXDC2P, PDZRN3, PEBP1, PELI2, PEPD, PER3, PFKFB2, PFKM, PHACTR1, PHF23, PHLPP1, PIGH, PIK3CB, PIK3CD, PIK3R3, PIK3R4, PIKFYVE, PIP4K2A, PIP4P2, PIR, PLA1A, PLA2G6,
PLD1, PLEKHB2, PLEKHF2, PLEKHG3, PLEKHH1, PLEKHO2, PLSCR1, PLXNA1, PLXNC1, PMEL, PODXL2, POLB, POLG, POMGNT1, POU3F1, PPFIA1, PPFIBP2, PPM1H, PPP1R3B, PPP1R3D, PPTC7, PRDM7, PRDM9, PRELID2, PRKD3,
PROS1, PRTG, PSAP, PSEN2, PSG1, PSG3, PSG4, PSG6, PSG7, PSG8, PSG9, PTCD3, PTGR3, PTPRM, PTTG1IP, QDPR, QPCT, QPCTL, RAB11FIP4, RAB17, RAB1A, RAB27A, RAB32, RAB38, RAB3A,
RAB5B, RAB6B, RAB7A, RAI1, RAMAC, RAMACL, RAP1GAP, RAP2B, RAPGEF1, RASSF3, RCHY1, RENBP, RETREG2, RETSAT, REV3L, RGS1, RGS12, RGS20, RHOQ, RIPK4, RLBP1, RNF144A, RNF144B, RNF19B, RNFT1,
ROPN1, ROPN1B, RPS6KA5, RRAGC, RRAGD, RREB1, RTN4R, RUFY3, RUNX3, SAT1, SCARB1, SCD, SDCBP, SEMA6A, SETDB2, SFI1, SFMBT1, SGCD, SGK1, SGK3, SGSH, SIRAL2, SIRPA, SIRT5, SKIC8,
SLAMF7, SLC11A2, SLC15A4, SLC16A6, SLC19A2, SLC1A4, SLC24A5, SLC25A16, SLC25A23, SLC25A4, SLC26A11, SLC37A1, SLC38A7, SLC43A3, SLC45A2, SLC49A4, SLC67A2, SLC6A17, SLC6A8, SLC7A4, SLC7A8, SMPD2, SMPDL3A, SNCA, SNX25,
SNX30, SNX4, SORD, SORT1, SOX13, SOX6, SPATS1, SPG21, SPIRE1, SPRING1, SPSB1, SREBF2, ST3GAL6, ST6GALNAC3, ST7, STARD7, STAT5A, STK32A, STOM, STRADA, STX3, STX7, STXBP1, SWAP70, TACC1,
TBC1D14, TBC1D16, TBC1D7, TBCD, TBX2, TDRD3, TDRD7, TEKTIP1, TESK2, TEX2, TFAP2A, TGFBR3, TGFBRAP1, TIMM50, TIMP2, TLNRD1, TM7SF3, TMCC2, TMEM117, TMEM144, TMEM192, TMEM201, TMEM268, TMEM51, TMEM60,
TMEM64, TMEM87A, TMEM97, TMEM98, TMTC1, TNFRSF14, TPD52, TPPP, TRAF3IP2, TRAK1, TRAK2, TRIM63, TRPM1, TSN, TSPAN10, TSPAN14, TTC3, TTF2, TTLL4, TTYH2, TUB, TUBGCP4, TYR, TYRP1, UAP1L1,
UBL3, UGCG, UNC45A, USP54, VAT1, VEPH1, VLDLR, VMA22, VPS18, VPS26C, VPS33B, VPS53, VXN, WASF3, WDFY1, WDR81, WDR91, WDSUB1, XPNPEP1, XRRA1, XYLB, ZC3H13, ZFYVE16, ZFYVE26, ZNF280B,
ZNF697, ZNF703, ZNF704

Study: PMC9545041
